Organism: Homo sapiens
Source: ChEA3 tissue library, prostate
Content: genes co-expressed with the factor in samples of this tissue

Co-expressed genes (300):
PPIEL, NPPA, EXO5, CD101, IQCC, BMP8A, SLC25A34, ARMH1, RP11-345P4.6, TAL1, ERMAP, TLCD4-RWDD3, SLC30A2, SHISAL2A, AP4B1, ADORA3, GJA9, TMEM61, MYCL, TFAP2E, GPR61, FPGT-TNNI3K, KCNA2, HSD3B1, CCDC17,
TSSK3, FOXO6, GPATCH3, RP11-767N6.2, ELOCP19, RP11-490K7.4, CPLANE2, FAAHP1, RP11-58A11.2, TNFRSF8, SMIM1, RP4-740C4.5, SPATA1, SYT6, TNNI3K, C1QTNF12, RPS15AP10, PTPN22, ZFP69, KCNA3, CROCCP2, GFI1, ZNF683, PLPPR4, ST6GALNAC3,
ANO7L1, RP4-631H13.6, SPAG17, CIROZ, XKR5, PPM1J, ATXN7L2, TEX38, HSD3BP5, TEKT2, FTH1P1, RP5-1052I5.2, FAM167B, CORT, ZSCAN20, RSPO1, EXTL1, PARS2, CALML6, DCDC2B, FAM229A, ZNF593, GIPC2, KIF17, SVBP,
COL24A1, AMPD2, CCDC163, AMIGO1, PLA2G5, AKR7A3, CFAP276, RP11-96L14.7, RHCE, RP1-283E3.4, ZMYND12, DYNLT4, RBP7, ZYG11A, THAP3, RP4-635E18.9, ZFP69B, SLC45A1, MDS2, MATN1, KTI12, C10orf143, RP11-465B22.3, OXCT2, BEST4,
TAFA3, DIRAS3, EVA1B, ZNF691, MED18, FAM110D, WNT4, TMIGD3, BCORP1, CYB561D1, ZBTB17, DISP3, KRT18P57, TP73, IFNLR1, MMEL1, RAB42, ST3GAL3, CHD5, ZSWIM5, SLC66A1, XKR8, MASP2, CFAP57, AKR7L,
S1PR1, RP11-177B4.1, PINK1, MED8, RHBDL2, TMEM62, EFCAB7, PERM1, GPR3, SLC5A9, ANKRD13C-DT, LURAP1, SCNN1D, HES5, RP11-486B10.4, IL23R, EPHX4, KAZN, AMY1B, TIE1, ANKRD65, SYPL2, RP11-244H3.4, ZBTB48, DMBX1,
AGMAT, AMY1A, RP11-275F13.3, DNAI4, BEND5, GFOD3P, GABRD, DFFB, SLC35E2A, RP4-730K3.3, RHBG, RP11-84A14.6, ERICH3, TAS1R3, MKNK1, FNDC5, HCRTR1, OSCP1, UBL4B, RP4-803A2.2, CCDC28B, DYNLT5, MCOLN2, PRDM16, GBP5,
GPN2, BCL2L15, PLEKHN1, MIIP, GJA4, TRIM62, GPX7, LCK, ATG4C, CFAP144, C1orf159, DDX11L9, TBX15, SLC1A7, CTRC, DPYD, B3GALT1, RP1-134O19.3, AUNIP, RWDD3, CELA2B, RP11-426L16.10, TMEM35B, RP4-665N4.4, C1orf162,
UBXN10, CASP9, PAFAH2, PDZK1, ACTG1P20, BMP8B, DNAI3, NAP1L4P1, CCDC24, DIO1, RP5-864K19.6, PGAM1P11, RP4-591B8.2, SLC22A15, TMEM39B, TRIM45, CPLX4, RP11-132G19.3, RP1-39G22.4, IGSF21, C1orf50, CSMD2, MPL, GJA5, HSD3B2,
CD58, CC2D1B, PLA2G2D, RP5-1065J22.4, LLNLF-173C4.2, PAX4, RP5-994D16.12, WRAP73, PANK4, FRRS1, KYAT3, RP11-5P18.1, ELOA, PYHIN1, RP4-713B5.2, NDE1P2, RPL7P8, RP11-108M9.5, FHL3, NCMAP, KANK4, RPS15AP6, SNTG1, HPDL, CASS4,
PLEKHM2, METTL21EP, CELA2A, TOE1, RP4-654C18.1, STRIP1, UBE2V2P3, RP11-201O14.1, LLNLF-173C4.1, CD300LD, CLCN3P1, IRGM, RP11-4K3__A.3, HMGCL, GEMIN8P4, SLC2A3P2, RP11-184I16.3, RP11-446E24.4, DLGAP3, CNKSR1, MUTYH, BSND, RP11-201O14.2, IARS2P1, MTF1,
L1TD1, DDX11L1, CD2, CYP4Z1, MSH4, PDIK1L, MTMR9LP, A3GALT2, PRDX3P2, RP3-476K8.4, GAPDHP33, OXCT2P1, GAPDHP72, TAF12, CH17-385C13.2, TAS1R1, RP11-293K19.1, CTNNBIP1, CAGE1, AC008759.1, AKNAD1, RP11-460G11.2, RPL23AP17, CA6, DGCR5

Transcription factor: ALX3 (ALX homeobox 3)
